# TG(24:0/18:1(11Z)/18:3(6Z,9Z,12Z))

Organism: Homo sapiens
Source: Harmonizome dataset HMDB Metabolites of Enzymes
Set type: metabolite
Association: protein-metabolite associations by manual literature curation
Measurement: association by literature curation

Genes (34):
APOA1, APOA4, APOA5, APOB, APOC3, APOE, CD36, CEL, CES1, CETP, CPT1A, CPT1B, CPT2, DGAT1, DGAT2, LIPA, LIPC, LIPE, LIPF, LIPG, LPL, MGLL, MOGAT1, MOGAT2, MOGAT3,
MTTP, P4HB, PLB1, PNLIP, PNLIPRP1, PNLIPRP2, PNPLA3, PNPLA4, SLC27A1

Link: http://www.hmdb.ca/metabolites/HMDB47231
